GO term: intrinsic apoptotic signaling pathway in response to DNA damage by p53 class mediator
Species: Danio rerio
Database: Gene Ontology annotations
Description: The series of molecular signals in which an intracellular signal is conveyed to trigger the apoptotic death of a cell. The pathway is induced by the cell cycle regulator phosphoprotein p53, or an equivalent protein, in response to the detection of DNA damage, and ends when the execution phase of apoptosis is triggered.
Identifier: GO:0042771
Parent terms: is a intrinsic apoptotic signaling pathway in response to DNA damage; is a intrinsic apoptotic signaling pathway by p53 class mediator
Aspect: biological process
Evidence codes: IBA biological aspect of ancestor; IGI genetic interaction; IMP mutant phenotype; ISS sequence or structural similarity

Genes annotated directly (5):
- bag6l (BCL2 associated athanogene 6, like): involved in, ISS
- phlda3 (pleckstrin homology-like domain, family A, member 3): involved in, ISS
- tmem109 (transmembrane protein 109): involved in, IBA
- tp53 (tumor protein p53): acts upstream of or within, IGI with ZFIN:ZDB-MRPHLNO-050725-1, ZFIN:ZDB-MRPHLNO-070126-7 PMID:15914672; IMP PMID:18510930 | involved in, IMP PMID:21252910; IBA
- xrcc5 (X-ray repair complementing 5): acts upstream of or within, IGI with ZFIN:ZDB-MRPHLNO-050725-1, ZFIN:ZDB-MRPHLNO-070126-7 PMID:15914672
